# neuron intrinsic apoptotic signaling pathway in response to oxidative stress

Organism: Sus scrofa
Source: Gene Ontology annotations
Aspect: biological process
Evidence codes: IEA electronic annotation

The series of molecular signals in which an intracellular signal is conveyed to trigger the apoptotic death of a neuron. The pathway is induced in response to oxidative stress, a state often resulting from exposure to high levels of reactive oxygen species, and ends when the execution phase of apoptosis is triggered.

Genes annotated directly (2):
- DAXX (death domain associated protein): involved in, IEA
- MAP3K5 (mitogen-activated protein kinase kinase kinase 5): involved in, IEA

Identifier: GO:0036480
Parent terms: is a intrinsic apoptotic signaling pathway in response to oxidative stress; part of neuron apoptotic process
